# guanosine tetraphosphate metabolic process

Organism: Pseudomonas aeruginosa PAO1
Source: Gene Ontology annotations
Aspect: biological process
Evidence codes: IBA biological aspect of ancestor; IEA electronic annotation

The chemical reactions and pathways involving guanine tetraphosphate (5'-ppGpp-3'), a derivative of guanine riboside with four phosphates.

Genes annotated directly (2):
- spoT (guanosine-3',5'-bis(diphosphate) 3'-pyrophosphohydrolase): involved in, IEA; IBA
- relA (GTP pyrophosphokinase): involved in, IEA; IBA

Identifier: GO:0015969
Synonyms: guanosine tetraphosphate (5'-ppGpp-3') metabolic process; guanosine tetraphosphate (5'-ppGpp-3') metabolism; guanosine tetraphosphate metabolism
Parent terms: is a purine ribonucleotide metabolic process; is a purine ribonucleoside bisphosphate metabolic process
Child terms with annotated genes: guanosine tetraphosphate biosynthetic process (1)
